Organism: Rattus norvegicus
Source: Alliance of Genome Resources disease annotations
Evidence codes: IEA electronic annotation

Associated genes (1):
- Ltv1 (LTV1 ribosome biogenesis factor): implicated via orthology, IEA based on LTV1 (Hsa), LTV1 (Sce)

Disease: inflammatory poikiloderma with hair abnormalities and acral keratoses
A skin disease characterized by mottled hyper- and hypopigmentation of the skin, sparse scalp hair and eyelashes, sparse or absent eyebrows, and palmoplantar keratoses that has material basis in homozygous mutation in the LTV1 gene on chromosome 6q24.2.
Identifier: DOID:0070510
Synonyms: IPHAK; LIPHAK; LIPHAK syndrome
Parent terms: is a autosomal recessive disease; is a pigmentation disease; is a palmoplantar keratosis; is a hair disease; is a Skin Abnormalities
